Organism: Homo sapiens
Source: Enrichr library Tissue Protein Expression from ProteomicsDB
Set type: proteins with high abundance in a cell line or tissue by mass spectrometry
Resource: https://www.proteomicsdb.org/

Genes (301):
SYK, TESK1, ACAD10, ISL1, GRK1, ETV5, APCDD1L, IGF1R, DUS4L, ZNF839, EXOC6, DOCK11, MBOAT1, ZNF550, MERTK, TSPAN10, XRCC3, INTS7, ACSS3, PHLDA3, ALG1, ANO5, ADCK1, MAP3K4, PTAR1,
ZSCAN4, UBAC2, FAM194C, DERA, CYP2S1, DYNLT4, CKLF, ANAPC7, URB1, SYCP2L, TEC, KRT13, HRCT1, DCLRE1B, MAP3K1, LPCAT1, IVL, GJB7, IGHV4OR15-8, ABCG5, BCL2A1, SYVN1, DDX49, RNF145, TRIM31,
DLX1, RIMBP3, IER2, PIP5K1B, SQSTM1, CCAR1, COX15, STAG1, AXIN2, GCNT2, TMEM232, IL7R, EML6, SNCB, NAT9, IGFALS, KIT, POLD1, GRSF1, TBC1D5, MAP2K5, SNX14, ZNF285, LRP1B, UBE3B,
DCAF7, NDUFA13, ELL2, ERLIN2, GTF3C4, MTRFR, LCK, FAU, L3MBTL4, MZT2A, OR13C8, GRM8, TMBIM6, ORMDL2, PRKD2, TNFAIP1, SLC39A13, FGFR3, ZMYND19, KRTCAP2, DYM, VPS50, FANCA, HPGD, CRLF2,
BRAT1, HMCN1, IKBKE, YIPF4, ITGA10, RRP12, ATG2B, SLC25A40, SMG1, FYN, GALNT3, YIF1B, ZNF140, YIPF3, WDR53, MMS22L, NT5DC2, VPS53, KCNG4, TM7SF2, RIN1, MYNN, NLRX1, PATJ, RPS6KA3,
ITGB3BP, CLDN1, TBKBP1, P2RY8, NBEAL2, RNF24, KRT4, LSM14A, CSTL1, NAMPT, SFXN4, SRRM3, ZXDC, GVINP1, PIK3C2A, TMEM164, PDPK1, NPY5R, MARK3, PRKAB2, CTR9, MSX1, TYK2, PRKCQ, VAC14,
ARL4D, KLHL20, PCGF1, AP5B1, LONRF3, YY2, WSB2, REPS1, TMEM126A, KLHL18, SPINK6, BZW2, ANKRD22, STEAP1, TRAF7, WDR82, ACVR2A, VPS35L, NEK2, PNPLA5, CERS4, DDX11L8, SLK, SLC16A7, CPVL,
BMPR1B, SLC2A10, MLST8, CNBD1, SLC39A1, MAP3K5, AAAS, FAM182A, DPY19L1, ERMP1, CXorf58, EPHA3, IVNS1ABP, SRD5A3, GGCX, EPHA7, CERS5, RPAP1, FOXQ1, ZDHHC21, XPO4, WLS, SPATA12, ALG6, HERC2P3,
NFKBIL1, SCG2, IL33R, TXNIP, CHD6, RBM46, SRPRA, KDELR2, NXN, NUDT18, ZBTB25, IRAK4, TMEM218, MAP4K2, RTN1, AMPD1, DHX36, DYNLL2, SLC22A14, RDH10, PYCR3, CAMK2B, TUBA4B, VPS52, CCDC57,
FIBCD1, SLC33A2, PCDH20, OAZ1, SERPINB13, KLHL13, NDUFB7, EIF2AK1, ISOC2, MAPK11, PCDHB13, GPNMB, KLHL5, PCDHGA2, CDR2, LRRC41, TLCD1, CITED4, MEMO1, TMEM63A, EPHB3, SACK1E, DNAAF5, PNPT1, SLC35E1,
H3-5, PHKG2, TMEM101, DDR2, TMEM161A, EID1, LRBA, OSBPL3, KCNA7, PEX3, EDAR, IFNB1, FGFR2, SV2C, AMIGO1, CPLX3, TESK2, TMEM14C, PRR3, ZBTB41, HDIP1, OSBPL8, LRFN5, ATM, RCAN1,
MRPL36, PAQR7, NPSR1, MAP3K11, GASK1B, RNASEL, BFAR, ZSWIM5, SLC61A1, GJD2, CENPP, KRT15, C3P1, ZNF367, OR14J1, CIAO2B, ZWILCH, CDK6, PRKACB, TGFBR2, MED1, STK16, MARCHF2, RANBP6, CERS3,
MARK1

Set: UPCI:SCC056
